# TMEM50B

Organism: Homo sapiens
Source: miEAA, miRTarBase mature

microRNAs (12):
hsa-miR-154-5p hsa-miR-200c-5p hsa-miR-26b-5p hsa-miR-4261 hsa-miR-4474-5p hsa-miR-550a-3p hsa-miR-5692a hsa-miR-600 hsa-miR-6134 hsa-miR-7-1-3p hsa-miR-7-2-3p hsa-miR-7854-3p
